Organism: Homo sapiens
Source: Human Phenotype Ontology gene annotations

Genes with this phenotype in their diseases (6):
- KY (kyphoscoliosis peptidase): myofibrillar myopathy 7 (OMIM:617114, 1/1)
- DST (dystonin): hereditary sensory and autonomic neuropathy type 6 (OMIM:614653, 1/3)
- CHST3 (carbohydrate sulfotransferase 3): spondyloepiphyseal dysplasia with congenital joint dislocations (OMIM:143095, 9/9)
- DVL1 (dishevelled segment polarity protein 1): autosomal dominant Robinow syndrome 2 (OMIM:616331, 1/1)
- FGFR3 (fibroblast growth factor receptor 3): achondroplasia (OMIM:100800)
- COMP (cartilage oligomeric matrix protein): Pseudoachondroplasia (ORPHA:750, occasional); pseudoachondroplasia (OMIM:177170)

Phenotype: Limited hip extension
Limitation of the extension of the hip, i.e., decreased ability to straighten the hip joint and thereby increase the angle between torso and thigh; moving the thigh or top of the pelvis backward.
Identifier: HP:0003093
Synonyms: Restricted hip extension
Parent terms: is a Limited hip movement
